Disease: neurodevelopmental disorder with hypotonia, impaired language, and dysmorphic features
Species: Xenopus tropicalis
Database: Alliance of Genome Resources disease annotations
Description: An autosomal dominant intellectual developmental disorder characterized by global developmental delay, intellectual disability, severe speech impairment, hypotonia, distinctive craniofacial features, and variable multisystem involvement that has material basis in de novo heterozygous mutation in the CHAMP1 gene on chromosome 13q34.
Identifier: DOID:0070070
Synonyms: autosomal dominant intellectual developmental disorder 40; autosomal dominant mental retardation 40; autosomal dominant non-syndromic intellectual disability 40; CHAMP1 disorder; CHAMP1-related neurodevelopmental disorder; INTELLECTUAL DISABILITY, AUTOSOMAL DOMINANT 40
Parent terms: is a autosomal dominant intellectual developmental disorder
Evidence codes: IEA electronic annotation

Associated genes (1):
- champ1 (chromosome alignment maintaining phosphoprotein 1): implicated via orthology, IEA based on CHAMP1 (Hsa)
